negative regulation of mesoderm development
Xenopus laevis, Gene Ontology annotations

Any process that stops, prevents or reduces the frequency, rate or extent of mesoderm development.

Identifier: GO:2000381
Parent terms: is a negative regulation of developmental process; is a regulation of mesoderm development
Regulates: negatively regulates mesoderm development
Aspect: biological process
Evidence codes: ISS sequence or structural similarity

Genes annotated directly (1):
- cer1.S (cerberus 1, DAN family BMP antagonist S homeolog): acts upstream of or within, ISS PMID:9660951
